Organism: Homo sapiens
Source: Harmonizome dataset GO Biological Process Annotations 2025
Set type: biological process
Association: gene-biological process associations from curated gene annotations
Measurement: association by literature curation

Genes (20):
BMX BTK FOXC2 GDF11 HCK HES7 IKZF1 IKZF3 JAK2 MESD MESP1 MEST SECTM1 TBX1 TBX3 TBX6 TBXT TCF15 TIE1 VEGFA

Gene list: mesoderm development
The process whose specific outcome is the progression of the mesoderm over time, from its formation to the mature structure. The mesoderm is the middle germ layer that develops into muscle, bone, cartilage, blood and connective tissue. (Gene Ontology, GO_0007498)
Link: http://amigo.geneontology.org/amigo/term/GO:0007498
